# SOX7 (SRY-box transcription factor 7)

Organism: Homo sapiens
Source: ChEA3 tissue library, pancreas
Content: genes co-expressed with the factor in samples of this tissue

Co-expressed genes (300):
RP11-281P11.1, OR7E4P, ANO1, IL1B, RP11-989E6.13, C13orf42, LINC00431, TAP2, P2RY2, PCSK9, LGALS9B, STS, TAP1, SCGB3A2, IFI27, LRRK1, DUSP4, ADRB2, H2BP2, BLCAP, CTD-2537I9.19, BDNF, PSMB8, DCBLD2, DUXAP2,
DDX60L, CCRL2, BPI, DUSP10, TCF19, MAGEB6, PORCN, FGFBP1, MAPK12, HNRNPA1P33, ZNF488, MME, ARHGAP23, RP11-666O2.4, IFI44, SUSD2, OR4C6, TEX36, SOX15, LPAR1, FERMT1, SCEL, RP11-1166P10.1, IFITM1, RP11-313M3.1,
RP11-125O5.2, CALB1, KRT78, IL1A, SLCO1B1, MFAP5, PRRC2A, SPANXC, S100A2, ATF6B, IFNWP19, ACER3, DHRS9, SULT1A4, CAV1, SLCO1B7, TNFSF9, KRT5, RP11-754I20.1, SLC48A1, ANXA8, BDH2P1, CLMB, EN1, OR8R1P,
ACTG1P20, NRG1, CSAG2, RP4-663N10.2, ZBTB12, FLG, CTD-2135J3.4, HRCT1, ACSS2, AP002414.1, PIWIL1, DMRTA2, BMPER, SERPINB13, GPR87, LY6D, HERC6, OR7E91P, TRIM16, HCAR2, DOCK9, RP11-1094M14.7, LRRC61, ISG15, NECTIN1,
LPCAT2, OAS2, FBXW10B, FOXM1, RP1-97D16.1, HOXD12, PLA2G3, MYO19, MPRIP, SAMD9, ITGA6, MILR1, AC013268.3, ITGBL1, CALHM3, C6orf141, THAP12P8, TNFRSF10A, C8orf74, ACSL3, MAGEA1, RP4-576H24.5, EMP1, MEOX1, HR,
CNOT6LP1, ABCB11, RP11-1223D19.5, BORA, LIG1, TGM2, PAX7, PLCD3, ZNF311, TNS4, F3, LY6K, RP11-807H22.6, MICALL1, RP11-666O2.5, USH1G, IFNWP2, MAGEA3, SULF2, ING1, ALG1L5P, UPK3B, NRM, IL1RN, VIPR1,
IGKV1OR-3, SH3RF3, SUSD5, ADAM15, LY6E, SLCO1B3, PEDS1-UBE2V1, ZNF185, TPD52L2, GAGE12F, GAGE12G, RP11-240B13.2, ITPK1, TOX2, ATP5MC1P6, AJUBA, AGPAT1, ULBP2, INSYN2B, OR4V1P, SLC1A7, TBC1D2, ZBED2, AQP3, TCFL5,
IER5, RP11-667M19.9, STRIP2, CDC6, CTC-518B2.8, CPNE1, BST2, MEAK7, RP11-305F5.2, SPRR1B, EN2, RAET1G, CYCSP6, SLC44A3-AS1, GNA15, GTF2H4, TCF20, JDP2, GJB4, NUP210P3, GPR153, TEAD4, S100P, NUP62, TRIM25,
PGLYRP3, KRT8P18, IFI44L, FST, DHX16, ITPRID2, AC145212.1, SOX13, CALHM2, CLDN17, LGALS3BP, CDH11, FADS1, RCOR1, OTOP2, PLCB3, ARB2BP, KRT127P, RP11-799D4.1, ACACA, RPL39L, CNOT3, CTB-31N19.2, PAQR4, IFIT3,
GJB5, TRIM26, TRMT112P7, SPRR2C, SPRR2E, CMPK2, SLC38A1, KRT17P3, TMIE, ELOVL6, USP18, RARG, LTB4R2, C6orf15, LRRC71, FAM86LP, FBXO39, AMIGO2, ABHD12B, ERAP2, HNRNPUL1, ARAP3, NLRP3P1, H3-7, REEP4,
DLST, TUBGCP3, RAET1E, OAS1, BCAR3, TAF4, CAPN1, PODXL, SLFN11, PLEK2, SLC1A3, RP1-137F1.3, TTLL12, NAB1, RAB38, VGLL1, KDM2A, TMEM139, ZNF512B, RP11-34P13.16, ANKS6, G6PD, RP11-545J16.1, GBP6, CCDC9B,
ARTN, PARP14, NTRK1, FASN, BMAL2, OSBPL3, EHD2, AP2A1, RP11-551L14.7, PLEKHA2, ALDH3A1, RP11-22B23.2, MT-CO2, CCDC85C, CAV2, E2F7, MORC2, AC114812.5, HNRNPUL2, RP11-64D22.5, STYK1, RP11-443P15.2, RP11-568A7.1, SART1, HHLA1
